Organism: Homo sapiens
Source: Enrichr library lncHUB lncRNA Co-Expression
Set type: genes whose expression correlates most with the named gene across public RNA-seq samples
Resource: https://amp.pharm.mssm.edu/lnchub/

Genes (100):
ACAD11 AGBL3 APBB1IP ARHGAP24 ASPA BBOX1 BCL11B BIVM BKGD BNIP3L CCDC198 CD1A CD1B CD1C CD2 CD247 CD3D CD3E CD3G CD8A CD8B CDK18 CLEC18A CLEC18B CLEC18C
CLIC4 CLTRN CNDP2 COL23A1 CUBN DAB2 DENND1C ENPEP ENPP3 EPB41L4A FBXL5 FBXO16 FMO1 GAL3ST1 GALNT14 GMFG GRAP2 KANSL1L KBTBD11 LAT LCK LRP2 MAF MYO9A NAT8
NPHP3-ACAD11 NPR3 OR10R2 PDZK1 PITPNM2 PKD2 POU3F3 PREPL PTCRA PVRIG RBP5 RCBTB2 RGL1 SEC14L6 SEMA5B SEPTIN1 SH2D1A SH3TC1 SLC16A12 SLC16A4 SLC16A9 SLC17A3 SLC22A11 SLC22A2 SLC22A24
SLC28A1 SLC3A1 SLC47A1 SLC5A10 SLC6A13 SLCO4C1 SNX29 STK32B TAL2 TBC1D10C TCN2 TFEC TINAG TLR3 TM4SF18 TMEM140 TMEM37 TMIGD2 TRABD2B TRAT1 UBASH3A UGT2A3 VCAM1 ZAP70 ZNF395

Gene list: LINC01550
